Organism: Homo sapiens
Source: Gene Ontology annotations
Aspect: molecular function
Evidence codes: IMP mutant phenotype

Genes annotated directly (1):
- SLC39A4 (solute carrier family 39 member 4): enables, IMP PMID:32348750

GO term: zinc ion sensor activity
Binding to and responding, e.g. by conformational change, to changes in the cellular level of zinc.
Identifier: GO:0106219
Parent terms: is a metal ion sensor activity
